Organism: Bos taurus
Source: Gene Ontology annotations
Aspect: cellular component
Evidence codes: IEA electronic annotation

Genes annotated directly (3):
- CRKL (CRK like proto-oncogene, adaptor protein): is active in, IEA
- C1QB (complement C1q B chain): is active in, IEA
- VWC2 (von Willebrand factor C domain containing 2): is active in, IEA

Further genes annotated to more specific terms (1):
- FGF22 (fibroblast growth factor 22)

GO term: extrinsic component of postsynaptic membrane
The component of the postsynaptic membrane consisting of gene products and protein complexes that are loosely bound to one of its surfaces, but not integrated into the hydrophobic region.
Identifier: GO:0098890
Parent terms: is a extrinsic component of synaptic membrane; part of postsynaptic membrane
Child terms with annotated genes: extrinsic component of postsynaptic specialization membrane (1)
